Set: Hypokalemic periodic paralysis type 1
Species: Homo sapiens
Database: Enrichr library DisGeNET
Set type: genes associated with a disease
Resource: https://www.disgenet.org

Genes (9):
CACNA1S, DPYD, DPYS, EIF3K, EPHA3, GJB1, KCNA3, KCNE3, SCN4A
